Organism: Homo sapiens
Source: Enrichr library DGIdb Drug Targets 2024
Set type: protein targets of a drug or compound
Resource: https://dgidb.org/

Genes (9):
ABCB1, AR, COMT, CYP1B1, OPRD1, OPRK1, OPRM1, SEPTIN3, WBP2NL

Gene set: CODEINE
